# Roflumilast

Organism: Homo sapiens
Source: Harmonizome dataset CTD Gene-Chemical Interactions
Set type: chemical
Association: gene-chemical associations by manual literature curation
Measurement: association by literature curation

Genes (13):
PDE7A, PDE4B, PDE4C, TNF, PDE3B, CCL3, CCL4, PDE4A, PDE8B, PDE3A, CCL2, CXCL10, PDE4D

Link: http://ctdbase.org/detail.go?type=chem&acc=C424423
